# mRNA processing (GO:0006397)

Organism: Caenorhabditis elegans
Source: WormEnrichr library GO Biological Process AutoRIF Predicted zscore
Set type: genes predicted for the term from their co-expression with genes already linked to it

Genes (200):
pqn-87, ZK688.5, cbd-1, rin-1, pgap-1, apc-17, par-4, ztf-20, let-711, hpo-11, cnk-1, dgk-4, F31F6.3, mex-1, Y57A10A.31, reps-1, ced-3, snf-6, ints-2, slmp-1, hex-3, vab-1, met-2, set-16, F19B10.5,
F45F2.10, taf-6.2, mel-28, pqn-59, npp-9, ubr-5, zyg-9, sur-2, T19B4.5, npp-14, rad-54.L, Y59A8B.21, scc-3, rga-4, K12D12.5, C50F2.2, K09E3.7, Y71G12B.13, rig-4, npp-10, hcp-1, cbp-1, pod-1, T24B8.7, plx-1,
eel-1, puf-10, Y56A3A.16, C01F1.6, unc-34, bath-40, ama-1, let-765, vps-50, tftc-1, mtm-10, sqv-5, lst-6, rsa-2, zfr-1, trr-1, F41H10.3, Y65A5A.2, rrf-3, attf-3, pup-2, C32D5.10, sel-5, nmy-2, srgp-1,
larp-1, picd-1, M03C11.3, wago-1, F56C9.10, magu-1, hmp-2, Y53F4B.9, arid-1, inpp-4B, rbc-2, Y50D7A.8, fnip-2, sas-1, tmem-131, F31F6.2, mtm-3, gld-4, ZK809.5, lat-1, R06C7.2, apr-1, smc-6, pole-1, chc-1,
znf-236, klp-19, D1044.6, egg-6, nos-3, R119.1, rict-1, sep-1, scc-2, kin-4, gla-3, athp-1, Y79H2A.3, M01B12.4, sam-10, uba-1, unc-40, tsct-2, dog-1, lin-36, hrpu-1, scpr-1, rbm-26, mrp-4, memi-1,
tra-2, F13B12.6, ints-1, W04A8.6, mip-2, ubxn-3, Y48G1C.8, dagl-2, bltp-2, ttc-17, ppm-1.D, snrp-200, psme-4, pipp-4P, ptc-1, T11G6.5, msh-6, pis-1, lin-13, F23H11.2, dock-11, gls-1, dna-2, pqn-20, dhhc-8,
nefr-1, nhl-2, M04F3.5, F26F2.7, mrck-1, cmtr-1, wnk-1, npp-3, unc-71, par-3, bris-1, acs-13, chs-1, him-1, rev-3, F26G1.1, ssl-1, mrp-7, smc-4, sax-7, gsox-1, tol-1, depd-5, B0511.12, hrde-1,
Y41D4B.4, glp-1, tbc-20, gex-3, hecd-1, F31F6.1, sinh-1, sumv-1, maco-1, clk-2, C10G11.6, rskn-1, npp-7, mask-1, wve-1, nos-1, mex-5, npp-12, npp-6, phkb-1, cip-2A, M106.2, rmh-1, cpg-1, fzr-1
